# GPI anchored protein biosynthesis

Organism: Xenopus tropicalis
Source: Gene Ontology annotations
Aspect: biological process
Evidence codes: IBA biological aspect of ancestor

Any process leading to the post-translational modification of a protein with a GPI anchor to achieve full functional capacity of the protein.

Genes annotated directly (1):
- pgap3 (post-GPI attachment to proteins 3): involved in, IBA

Further genes annotated to more specific terms (29):
pigg, arv1, pgap1, pigt, pigf, gpaa1, pigb, pigc, piga, pign, pigu, pigp, pigo, pigw, pgap4, pigs, dpm1, pigz, pigk, pigx, pigh, pgap2, pigv, pigm, pigy,
slc30a5, pigl, mppe1, pigq

Identifier: GO:0180046
Parent terms: is a protein maturation
Child terms with annotated genes: GPI anchor biosynthetic process (28); attachment of GPI anchor to protein (5)
